Organism: Homo sapiens
Source: Harmonizome dataset HMDB Metabolites of Enzymes
Set type: metabolite
Association: protein-metabolite associations by manual literature curation
Measurement: association by literature curation

Genes (108):
PNPLA3 GAL3ST1 LIPG CEL RASSF1 PRKCG PRKCH PLCB3 LPL CIT DGKK PNPLA4 LIPF DGKQ DGAT1 CDC42BPA PNPLA2 PLCB1 DGKH PLCD4 LIPE DGKD PITPNM1 DAGLA PNLIPRP2
PGS1 PNLIPRP3 MOGAT2 PRKD1 PRKCB PRKCE DGKI TRPC3 RAF1 PLCE1 BRAF AWAT2 DAGLB ARHGAP45 KSR2 PLCB2 DGKG PRKCI AGK PNLIP CHPT1 PLEKHM3 ARHGEF2 PRKD3 STAC3
TRPC7 SLC27A1 KSR1 DGAT2L6 PRKD2 PLCH1 PNLIPRP1 MYO9B PCYT1A PRKCD MOGAT3 PRKCZ CDIPT ARHGAP29 DGKE MOGAT1 ARHGEF28 UNC13B CDS1 CDC42BPB RASGRP2 RASGRP4 SGMS2 PLPP1 DGAT2
AWAT1 RASGRP1 UNC13C PRKCQ DEF8 ARAF GMIP PLPP2 VAV3 PLPP3 RAPGEF2 PLCG1 PRKCA DGKA DGKB TRPC6 PLCH2 TNS2 SGMS1 PLCZ1 PLCD3 AKAP13 VAV2 PLCD1 UNC13A
PLEKHM1 PLCB4 ROCK1 LIPC ROCK2 CDS2 CDC42BPG PLCG2

Set: DG(14:0/0:0/18:1n7)
Link: http://www.hmdb.ca/metabolites/HMDB55961
